RP11-355B11.2
Homo sapiens, miEAA, NPInter mature

microRNAs (5):
hsa-miR-216a-3p, hsa-miR-1249-3p, hsa-miR-3681-3p, hsa-miR-338-3p, hsa-miR-376c-3p
